Organism: Schizosaccharomyces pombe
Source: PomBase single-locus phenotype annotations

Genes whose perturbation gives this phenotype (4):
- alp14 (microtubule polymerase alp14): alp14delta (deletion, cell growth assay) PMID:11369198
- asp1 (inositol hexakisphosphate kinase/inositol pyrophosphate synthase): asp1-D333A (amino_acid_mutation, Not assayed or wild type, microscopy) PMID:27697865
- ppa2 (serine/threonine protein phosphatase PP2A catalytic subunit Ppa2): ppa2+ (wild_type, Overexpression, microscopy) PMID:15797925
- spc7 (outer kinetochore KNL network protein, KNL-1 family member, blinkin, Spc7): spc7-23 (nucleotide_mutation, Not assayed or wild type, microscopy) PMID:17442892

Phenotype: thin mitotic spindle midzone
A spindle phenotype in which the mitotic spindle is not of uniform thickness, but instead the spindle midzone is thinner than normal.
Identifier: FYPO:0004236
Synonyms: decreased mitotic spindle midzone thickness; thin mitotic spindle midzone during vegetative growth; thin spindle midzone during mitosis
Parent terms: is a abnormal bipolar mitotic spindle; is a abnormal spindle morphology
